Organism: Mus musculus
Source: miEAA, miRTarBase mature

microRNAs (5):
mmu-miR-126a-5p, mmu-miR-149-5p, mmu-miR-24-3p, mmu-miR-3473d, mmu-miR-674-5p

microRNA set: Zfp605
